Organism: Saccharomyces cerevisiae S288C
Source: Gene Ontology annotations
Aspect: molecular function
Evidence codes: IBA biological aspect of ancestor; IDA direct assay; IEA electronic annotation; IMP mutant phenotype; RCA reviewed computational analysis

Genes annotated directly (4):
- GLR1: enables, IDA PMID:19049979; IDA PMID:7737505; IEA; IBA; 1 more
- GRX6: enables, IDA PMID:18400945; IMP PMID:18400945; IEA
- GRX7: enables, IDA PMID:18400945; IEA
- GRX8: enables, IDA PMID:19166312

GO term: glutathione-disulfide reductase (NADPH) activity
Catalysis of the reaction: 2 glutathione + NADP+ = glutathione disulfide + NADPH + H+.
Identifier: GO:0004362
Synonyms: glutathione reductase activity; glutathione-disulfide reductase (NADP) activity; glutathione-disulfide reductase activity; glutathione-disulphide reductase activity
Parent terms: is a glutathione disulfide oxidoreductase activity; is a antioxidant activity; is a oxidoreductase activity, acting on a sulfur group of donors, NAD(P) as acceptor
